Phenotype: larval H-cell sib
Species: Drosophila melanogaster
Database: FlyBase phenotype annotations (phenotypic class, or the anatomical structure affected)
Description: Glutamatergic midline interneuron of the ventral nerve cord whose cell body is dorsal to the VUM and MNB cells. It develops from the MP3 precursor.
Identifier: FBbt:00110180
Synonyms: glutamatergic H-cell sib interneuron; H cell sib
Parent terms: is a larval MP3 neuron; is a larval glutamatergic neuron

Genes whose perturbation gives this phenotype (2):
- mam (mastermind): mam<ΔC> (embryonic stage 16) PMID:22046261
- N (Notch): N<55e11> (embryonic stage 16) PMID:22046261
